Organism: Homo sapiens
Source: Enrichr library CellMarker 2024
Set type: marker genes of a cell type
Resource: http://bio-bigdata.hrbmu.edu.cn/CellMarker/

Genes (15):
CHRNA1, PDPN, PSMB11, ITGB4, FOXN1, WNT4, EPCAM, KRT14, DLK2, FOXI1, MYOD1, KRT1, CHGA, NEUROD1, HOXB2

Gene set: Epithelial Cell Thymus Human
